PMC3145766-pone.0022856.s007.xlsx-Down-reg-overrep-bp-BINGO-Unnamed 100
Homo sapiens, Enrichr library Rummagene signatures

Study: PMC3145766
Set type: gene sets mined from supplementary tables of open-access papers
Resource: https://rummagene.com/

Labelled down (10):
- CPS1 (carbamoyl-phosphate synthase 1)
- XRCC3 (X-ray repair cross complementing 3)
- NUSAP1 (nucleolar and spindle associated protein 1)
- SF3B1 (splicing factor 3b subunit 1)
- CDA (cytidine deaminase)
- CCNC (cyclin C)
- EXOSC9 (exosome component 9)
- CKAP2L (cytoskeleton associated protein 2L)
- STAG2 (STAG2 cohesin complex component)
- PARP12 (poly(ADP-ribose) polymerase family member 12)
